Organism: Homo sapiens
Source: Enrichr library DisGeNET
Set type: genes associated with a disease
Resource: https://www.disgenet.org

Genes (46):
- POLG (DNA polymerase gamma, catalytic subunit)
- FIG4 (FIG4 phosphoinositide 5-phosphatase)
- MTMR2 (myotubularin related protein 2)
- MT-ATP6 (mitochondrially encoded ATP synthase 6)
- MPZ (myelin protein zero)
- PXMP2 (peroxisomal membrane protein 2)
- PRDX5 (peroxiredoxin 5)
- SMN1 (survival of motor neuron 1, telomeric)
- GDAP1 (ganglioside induced differentiation associated protein 1)
- IDH2 (isocitrate dehydrogenase (NADP(+)) 2)
- CXCL10 (C-X-C motif chemokine ligand 10)
- ERCC2 (ERCC excision repair 2, TFIIH core complex helicase subunit)
- GJB1 (gap junction protein beta 1)
- SH3TC2 (SH3 domain and tetratricopeptide repeats 2)
- SBF2 (SET binding factor 2)
- ERCC5 (ERCC excision repair 5, endonuclease)
- LITAF (lipopolysaccharide induced TNF factor)
- TYMP (thymidine phosphorylase)
- PRRT2 (proline rich transmembrane protein 2)
- PTGS2 (prostaglandin-endoperoxide synthase 2)
- PDXP (pyridoxal phosphatase)
- IDH1 (isocitrate dehydrogenase (NADP(+)) 1)
- SMN2 (survival of motor neuron 2, centromeric)
- CTDP1 (CTD phosphatase 1)
- NDRG1 (N-myc downstream regulated 1)
- RRM2B (ribonucleotide reductase regulatory TP53 inducible subunit M2B)
- FGD4 (FYVE, RhoGEF and PH domain containing 4)
- PMP22 (peripheral myelin protein 22)
- BAG3 (BAG cochaperone 3)
- PRX (periaxin)
- ARSA (arylsulfatase A)
- ACO2 (aconitase 2)
- SURF1 (SURF1 cytochrome c oxidase assembly factor)
- PTHLH (parathyroid hormone like hormone)
- ERCC4 (ERCC excision repair 4, endonuclease catalytic subunit)
- RNMT (RNA guanine-7 methyltransferase)
- MAG (myelin associated glycoprotein)
- SLC3A2 (solute carrier family 3 member 2)
- DMD (dystrophin)
- ERCC3 (ERCC excision repair 3, TFIIH core complex helicase subunit)
- PRNP (prion protein (Kanno blood group))
- SCARB2 (scavenger receptor class B member 2)
- EGR2 (early growth response 2)
- PLP1 (proteolipid protein 1)
- DSP (desmoplakin)
- SOX10 (SRY-box transcription factor 10)

Gene set: Peripheral demyelinating neuropathy
